Disease: Ebstein anomaly
Species: Xenopus tropicalis
Database: Alliance of Genome Resources disease annotations
Description: A tricuspid valve disease that is a congenital heart defect in which the septal leaflet of the tricuspid valve is displaced towards the apex of the right ventricle of the heart.
Identifier: DOID:14289
Synonyms: Ebstein's Anomaly; Ebstein's anomaly of common atrioventricular valve; Ebstein's anomaly of right atrioventricular valve; Ebstein's anomaly of tricuspid valve; Ebstein's Malformation; Ebstein Malformation
Parent terms: is a tricuspid valve disease; is a congenital heart disease
Evidence codes: IEA electronic annotation

Associated genes (1):
- bmpr1a (bone morphogenetic protein receptor type 1A): implicated via orthology, IEA based on Bmpr1a (Mmu)
